Disease: Isomerism (body)
Species: Homo sapiens
Database: DisGeNET, all sources
UMLS: C4554010
Class: Congenital Abnormality

Score 0.1 to 0.3 (2):
ZIC3 FANCB

Score below 0.1, mostly text-mined (7):
- ALB (albumin)
- C2 (complement C2)
- DUT (deoxyuridine triphosphatase)
- EFNA5 (ephrin A5)
- TBX5 (T-box transcription factor 5)
- CITED2 (Cbp/p300 interacting transactivator with ED-rich tail 2)
- LINC01672 (long independently transcribed non-coding RNA 1672)
